GO term: negative regulation of calcium ion transmembrane transport
Species: Bos taurus
Database: Gene Ontology annotations
Description: Any process that stops, prevents or reduces the frequency, rate or extent of calcium ion transmembrane transport.
Identifier: GO:1903170
Synonyms: down regulation of calcium ion membrane transport; down regulation of calcium ion transmembrane transport; down regulation of transmembrane calcium transport; down-regulation of calcium ion membrane transport; down-regulation of calcium ion transmembrane transport; down-regulation of transmembrane calcium transport
Parent terms: is a negative regulation of calcium ion transport; is a regulation of calcium ion transmembrane transport; is a negative regulation of cation transmembrane transport
Regulates: negatively regulates calcium ion transmembrane transport
Child terms with annotated genes: negative regulation of calcium ion transport into cytosol (1); negative regulation of release of sequestered calcium ion into cytosol (2); negative regulation of calcium import into the mitochondrion (2); negative regulation of calcium ion transmembrane transporter activity (3); negative regulation of calcium ion export across plasma membrane (1)
Aspect: biological process
Evidence codes: IEA electronic annotation

Genes annotated directly (1):
- CBARP (CACN subunit beta associated regulatory protein): involved in, IEA

Further genes annotated to more specific terms (7):
UCP2, CALM2, FKBP1B, EPO, MCUB, PLN, FKBP1A
